# SMC3 SK-N-SH hg19

Organism: Homo sapiens
Source: Enrichr library ENCODE TF ChIP-seq 2015
Set type: target genes near binding peaks of a transcription factor in ChIP experiments
Resource: http://genome.ucsc.edu/ENCODE/downloads.html

Genes (2000):
A2ML1, AAA1, ABCA1, ABCA10, ABCA15P, ABCA17P, ABCA3, ABCC5, ABHD14A, ABHD14A-ACY1, ABHD14B, ABLIM3, ABR, ABT1, ABTB2, ACBD4, ACE, ACHE, ACSL3, ACSS2, ACTL10, ACTR1A, ADAM12, ADAMTS16, ADAMTS6,
ADAMTSL2, ADAMTSL5, ADAP1, ADAT1, ADCK5, ADCY4, ADGRB2, ADIRF, ADISSP, ADNP, ADRA1B, ADRA1D, ADRA2A, ADRA2B, ADRA2C, ADRM1, ADSL, AFTPH, AGFG1, AGO1, AGO2, AHCY, AHCYL1, AHSG, AIPL1,
AJAP1, AJUBA, AKR1B15, ALAD, ALCAM, ALDH1A2, ALG10, ALG3, ALK, ALKAL2, ALKBH2, ALKBH8, ALPL, AMZ1, ANGEL1, ANKLE1, ANKRD10, ANKRD11, ANKRD13B, ANKRD17, ANKRD18A, ANKRD2, ANKRD20A2P, ANKRD20A3P, ANKRD20A4P,
ANKRD31, ANKRD36, ANKRD36B, ANKRD39, ANKRD44, ANKRD52, ANKRD53, ANKRD6, ANO3, ANTXR1, ANXA2P2, ANXA2R, AOC2, AP2A2, AP3M2, AP5B1, AP5S1, APBA1, APBB2, APMAP, APOA1, APOA5, APOB, APOE, APOO,
APP, AQP6, AQP7, ARAF, ARF5, ARFGAP2, ARG2, ARHGAP20, ARHGAP22, ARHGAP26, ARHGAP27, ARHGEF12, ARHGEF16, ARHGEF17, ARHGEF40, ARK2N, ARL2, ARL2-SNX15, ARL8B, ARMC12, ARMCX6, ARPC3, ARRB2, ARRDC3, ARSA,
ARTN, ASAP2, ASB6, ASB9P1, ASF1B, ASGR1, ASIC1, ASNSD1, ASTL, ATG16L1, ATL1, ATMIN, ATN1, ATOSB, ATP1B3, ATP2B4, ATP5F1D, ATP5MC2, ATP6V0CP3, ATP6V0E1, ATP6V1G2, ATP7A, ATXN1, AZGP1P1, B3GAT2,
B3GLCT, B4GALNT1, B4GALT4, BACE1, BACH2, BAIAP2L1, BAMBI, BARX2, BASP1, BASP1-AS1, BATF2, BBS10, BCAM, BCAP29, BCAR3, BCAS4, BCL2, BCL2L1, BCL6B, BCL9L, BCO2, BCR, BCRP2, BEND3, BEND6,
BEST4, BGN, BHLHE40, BICD1, BICDL3P, BIK, BLTP2, BLVRB, BMP1, BNIP2, BRF2, BRPF3, BTBD18, BTG1, BTN2A3P, BZW1, C11orf24, C11orf86, C11orf96, C12orf42, C12orf57, C15orf40, C16orf86, C19orf12, C1orf115,
C1orf220, C1orf52, C1QBP, C1QC, C1QL3, C1R, C1RL, C1RL-AS1, C1S, C20orf203, C3orf18, C3orf36, C3orf49, C6orf89, C9orf163, CA11, CA14, CA2, CABLES2, CACHD1, CACNA1S, CACNG3, CACYBP, CADM1, CADPS,
CALB2, CALCB, CAMK2D, CAMK2N1, CARM1, CARMIL1, CARMIL2, CASKIN1, CASKIN2, CASP6, CASP8, CATIP, CATSPERG, CATSPERZ, CAV1, CBL, CBLL1, CBLN2, CBX6, CCDC110, CCDC124, CCDC142, CCDC144CP, CCDC149, CCDC175,
CCDC178, CCDC42, CCDC71L, CCDC73, CCDC83, CCDC85A, CCDC88C, CCDC97, CCL1, CCN3, CCNF, CD14, CD160, CD274, CD300LG, CD6, CD8A, CDC20B, CDC37, CDC40, CDC42EP1, CDC42EP2, CDC42EP4, CDC73, CDH22,
CDH23, CDH24, CDK13, CDK14, CDK5RAP3, CDK6, CDK9, CDKL4, CDKN1C, CDKN2A-AS1, CDKN2B, CDON, CDRT15P3, CDS2, CEACAM1, CEACAM8, CEBPB, CEBPD, CEBPE, CELF3, CEMIP, CEMIP2, CENPB, CENPL, CENPS,
CENPS-CORT, CEP120, CEP135, CEP43, CEP70, CERS1, CES3, CFAP251, CFAP276, CFAP299, CFAP52, CFAP77, CFLAR-AS1, CHCHD10, CHD1L, CHD9, CHPF, CHRNA7, CHRNE, CHST11, CHST13, CHST2, CIAO1, CIART, CIB2,
CILK1, CIMIP5, CISH, CLASP2, CLDN1, CLEC11A, CLGN, CLSTN2, CLTB, CLU, CMTM3, CNEP1R1, CNNM2, CNTFR, CNTNAP4, COG1, COIL, COL11A1, COL12A1, COL13A1, COL14A1, COL1A2, COL20A1, COL23A1, COL26A1,
COL27A1, COL8A2, COL9A2, COLCA1, COMTD1, COPZ1, CORIN, COX14, COXFA4L2, CPEB3, CPED1, CPNE4, CPNE8, CPS1-IT1, CPZ, CRABP2, CRB2, CREB5, CREBBP, CREG2, CREM, CRH, CRY1, CRYBB2P1, CRYM,
CSF3, CSMD3, CSNK1G1, CST9, CT62, CTHRC1, CTNNA3, CTXN1, CUX1, CUX2, CXCL12, CXorf58, CYB561D1, CYB5R1, CYC1, CYP1B1, CYP46A1, D2HGDH, DAB2, DACT3, DAGLA, DAPK2, DARS2, DCAF1, DCC,
DCLK3, DCTPP1, DDIT4, DDX11L10, DDX11L2, DDX18, DDX23, DDX47, DECR1, DECR2, DEFB121, DENND1C, DENND4B, DENND6B, DEPTOR, DGAT1, DHRS3, DHX8, DIAPH1, DIP2B, DIPK1A, DIRAS2, DIRAS3, DIRC3, DKK2,
DLGAP1-AS1, DLK2, DLL1, DLL3, DLX2, DMTN, DNAH7, DNAJB2, DNAJC22, DNER, DNLZ, DNM2, DNMBP, DNMT3A, DNPH1, DOC2GP, DOK2, DOP1A, DPY19L1, DPYSL5, DRC12, DRD1, DRD3, DSEL, DTL,
DTWD2, DTX4, DUSP1, DUSP11, DUSP13B, DUSP16, DUSP23, DUSP7, DVL1, DYNC1LI2, DYRK3, ECE2, ECSIT, EDAR, EDN1, EEF2K, EEIG2, EFHD1, EFNA4, EFNA5, EFNB1, EFNB2, EGFEM1P, EGR1, EGR2,
EHD2, EHD3, EID2, EID2B, EIF3F, ELAPOR1, ELAVL3, ELF3, ELF4, ELF5, ELFN2, ELK4, ELL2, ELMO1, ELMOD2, ELN, ELOF1, ELOVL2, ELOVL4, EML2, ENC1, ENKD1, ENTREP2, EP400, EPB41L4A,
EPB41L4A-DT, EPB41L4B, EPC1, EPHA4, EPHA6, EPHB1, EPHB3, EPHB4, EPHB6, EPO, ERBB3, ERCC5, ERLIN2, ESAM, ESRRA, ESS2, ESYT1, ETS2, EVA1C, EXD3, EXOG, EXT2, F2R, F5, FAM131C,
FAM167A, FAM171A1, FAM177B, FAM184A, FAM194C, FAM201A, FAM220A, FAM225A, FAM225B, FAM50B, FAM66B, FAM66C, FAM66D, FARP1, FAT4, FBXL19-AS1, FBXO24, FBXO34, FBXO43, FBXO6, FBXO7, FEM1A, FES, FFAR1, FGD6,
FGF1, FGF18, FGF19, FGF7, FGF8, FGFBP2, FGFR4, FHOD3, FIGLA, FIMP1, FITM2, FLJ33534, FLJ45983, FLNB, FLRT2, FLRT3, FLVCR2, FMNL3, FMO4, FNDC5, FNDC8, FOXA1, FOXA2, FOXD2, FOXD2-AS1,
FOXS1, FRAS1, FRMD3, FRMD6-AS1, FRS2, FRS3, FST, FSTL4, FUCA1, FXN, FXYD3, FXYD7, FYB2, FZD5, FZD8, GABBR2, GABRA5, GABRB1, GABRQ, GAD1, GADD45B, GADD45G, GALNS, GALNT13, GALNT16,
GALNT4, GAREM1, GAS1, GASK1B, GATA3, GATAD1, GBA3, GCG, GDF1, GDF5, GDPD3, GDPD5, GFI1B, GFM1, GGT7, GGTA1P, GH1, GHR, GINM1, GINS4, GIPC3, GJD3, GLI1, GLIPR1L1, GLIPR1L2,
GLIS2, GLRA2, GLTP, GLTPD2, GMIP, GNAI1, GNAS, GNAS-AS1, GNAT1, GNPDA1, GNPTAB, GOLT1A, GOSR1, GPER1, GPR108, GPR142, GPR156, GPR160, GPR3, GPR37L1, GPRC5B, GPX8, GRAMD1C, GRAMD2A, GRB2,
GRIK2, GRIN2A, GRIN3B, GRK2, GRK5, GRM8, GRPR, GSE1, GSG1L, GSS, GSTA4, GSTP1, GUCY1A2, GUCY2EP, GULP1, GUSBP2, GUSBP5, H19, H2AZ1, H2AZ2, H6PD, HAO2, HAPLN1, HAPLN2, HAPLN3,
HAS2, HAUS7, HBQ1, HCG25, HCN1, HCN2, HCN3, HCRTR1, HDAC10, HEATR3, HEBP1, HECTD2, HEPACAM2, HERC5, HERC6, HES3, HEXIM1, HEY1, HGFAC, HIC1, HINT3, HLCS, HNF1A-AS1, HNRNPLL, HNRNPUL1,
HOOK2, HOXB5, HOXC10, HPX, HROB, HS3ST2, HS3ST3B1, HSD17B10, HSD17B14, HSD17B6, HSD3B7, HSPA2, HTR1A, HTR1E, HTR7P1, HUNK, HYAL2, ICA1L, ICAM1, IDH1, IFFO1, IFT22, IFT38, IGF2, IGFBP3,
IGFBP4, IGFBP6, IGSF11, IL12A, IL12B, IL17D, IL19, IL20, IL27RA, IL6, IL6R, IMP3, INKA1, INPP1, INSL6, INSRR, INSYN2A, INSYN2B, INTS15, INTS7, IQGAP2, IRF9, IRGM, IRGQ, IRS1,
IRS2, IRX6, ISCU, ISG20L2, ISLR2, ITFG2, ITGA10, ITGA2, ITGA4, ITGA9, ITGBL1, ITLN1, ITLN2, JADE1, JADE3, JAG1, JUN, JUND, KAT5, KATNBL1, KAZALD1, KBTBD13, KCNA2, KCNB1, KCND2,
KCNE1, KCNF1, KCNG3, KCNH1, KCNJ11, KCNJ2, KCNJ2-AS1, KCNJ6, KCNJ8, KCNK15, KCNT1, KCTD12, KCTD15, KCTD19, KCTD6, KCTD8, KDM7A, KHNYN, KIAA1549, KIAA1549L, KIAA1671, KIF14, KIF1B, KIF21A, KIF26A,
KIF26B, KIFAP3, KIFC2, KIRREL1, KISS1R, KLC2, KLHDC10, KLHDC8B, KLHDC9, KLHL22, KLHL3, KLK10, KMO, KRTAP5-5, KRTAP7-1, LACTB2, LAMA3, LAMC1, LCOR, LDAF1, LETM2, LGI4, LGR6, LHFPL6, LHFPL7,
LIMD1, LIMK2, LINC00207, LINC00226, LINC00229, LINC00240, LINC00466, LINC00475, LINC00574, LINC01011, LINC01148, LINC01600, LINC01621, LINC02210, LINC02716, LINC02870, LINC02875, LINC02913, LINGO1, LIX1, LKAAEAR1, LMO1, LMOD3, LMTK2, LOC100125556,
LOC100128076, LOC100128191, LOC100128531, LOC100129196, LOC100129726, LOC100130093, LOC100130987, LOC100131060, LOC100131096, LOC100131138, LOC100131551, LOC100132111, LOC100132273, LOC100132707, LOC100134229, LOC100190940, LOC100287177, LOC100287216, LOC100288181, LOC100289019, LOC100499227, LOC100505478, LOC100505549, LOC100505576, LOC100505622,
LOC100505658, LOC100505676, LOC100505702, LOC100505806, LOC100505978, LOC100506068, LOC100506385, LOC100506409, LOC100506421, LOC100506451, LOC100506474, LOC100507050, LOC100507140, LOC100507373, LOC100507421, LOC100507501, LOC100507577, LOC100507600, LOC100507632, LOC100652739, LOC100652770, LOC144481, LOC153469, LOC153684, LOC154761,
LOC158376, LOC256880, LOC283050, LOC283104, LOC283194, LOC283299, LOC283731, LOC284009, LOC284632, LOC284837, LOC284950, LOC285375, LOC285548, LOC285626, LOC285847, LOC286186, LOC286467, LOC338588, LOC339593, LOC340544, LOC375295, LOC386597, LOC388630, LOC389634, LOC391322,
LOC400680, LOC401463, LOC439949, LOC439994, LOC440028, LOC440117, LOC63930, LOC641364, LOC643542, LOC643650, LOC644246, LOC644838, LOC646938, LOC653486, LOC728084, LOC728190, LOC729020, LOC729609, LOC730101, LOC730668, LOC731223, LOX, LOXHD1, LPAR1, LPCAT3,
LPCAT4, LPGAT1, LPIN3, LRATD1, LRATD2, LRCH1, LRFN2, LRP1, LRP11, LRP4, LRRC3, LRRC36, LRRC37A3, LRRC4, LRRC45, LRRC4C, LRRC8C, LRRC8C-DT, LRRK1, LRRN3, LRRTM4, LSM11, LSM4, LSMEM1, LTB4R2,
LTBP1, LTBP2, LURAP1L, LYN, LYPD6, LYSMD3, LYST, LZIC, LZTS2, MACF1, MAF, MAFA, MAFB, MAGEL2, MAGIX, MAML2, MAN1A1, MAN1C1, MAN2A1, MAN2A2, MAN2C1, MAP2, MAP2K1, MAP3K4, MAP3K5,
MAP4K5, MAP6D1, MAPK14, MAPK9, MAPKAPK3, MAPKBP1, MARCHF2, MARCHF5, MARCKS, MARK2, MARK4, MARS2, MATCAP1, MATN2, MB, MC3R, MC5R, MCM10, MECOM, MED12L, MED13, MED13L, MED23, MED4, MEGF10,
MEGF11, MEGF8, MELTF, MELTF-AS1, MERTK, MESP1, MET, METAP1, METTL14, METTL25B, METTL5, MEX3B, MGAT5B, MGC12916, MGC14436, MICAL2, MICAL3, MICALL1, MIR100HG, MIR101-1, MIR1181, MIR1224, MIR1227, MIR1229, MIR124-3,
MIR1245A, MIR1245B, MIR1252, MIR125B1, MIR1260B, MIR129-1, MIR130A, MIR1322, MIR141, MIR143, MIR145, MIR148B, MIR153-1, MIR1915, MIR1915HG, MIR193A, MIR193B, MIR200C, MIR26A1, MIR2861, MIR29A, MIR3130-1, MIR3130-2, MIR3131, MIR3155A,
MIR3155B, MIR3158-1, MIR3158-2, MIR3167, MIR3185, MIR3188, MIR3189, MIR33B, MIR3613, MIR3614, MIR3615, MIR3654, MIR3663, MIR3678, MIR3684, MIR375, MIR3925, MIR3939, MIR3940, MIR3960, MIR4253, MIR4323, MIR4440, MIR4443, MIR4472-2,
MIR4492, MIR449A, MIR449B, MIR449C, MIR4500HG, MIR4505, MIR4652, MIR4672, MIR4677, MIR4683, MIR4687, MIR4695, MIR4709, MIR4712, MIR4724, MIR4739, MIR4761, MIR567, MIR589, MIR601, MIR614, MIR615, MIR638, MIR646HG, MIR675,
MIR708, MIR759, MIR769, MLF2, MLL4, MMP11, MMP16, MND1, MOB3B, MORC2-AS1, MORF4L2, MORN3, MOV10, MPC1, MRGPRG, MRGPRG-AS1, MRGPRX4, MROH5, MRPL17, MRPL23, MRPL38, MRPL39, MRPL4, MRPL41, MS4A6E,
MT1IP, MTDH, MTERF1, MTFP1, MTFR1, MTRES1, MTX1, MUCL1, MUCL3, MYC, MYCL, MYCN, MYCNOS, MYEOV, MYH7B, MYL12A, MYLIP, MYLK4, MYO10, MYO15B, MYO18A, MYO1B, MYO1D, MYO7A, MYOD1,
MYOF, MYOM3, MYRF, MZT2B, NABP2, NAE1, NALF1, NAPA, NBN, NBPF10, NCALD, NCAM2, NCEH1, NCOA4, NCOR2, NDST3, NDUFA6, NDUFAF4, NDUFAF6, NDUFB6, NECAB2, NECTIN1, NECTIN2, NEDD4L, NEFM,
NEK1, NEK5, NEK7, NEK8, NEMF, NES, NETO2, NEURL3, NFATC4, NFE2L2, NFIB, NFIC, NFKB2, NFKBIA, NFKBIL1, NGFR, NHEJ1, NHERF1, NHLRC1, NHS, NIPSNAP2, NKAIN2, NKD1, NKPD1, NLRX1,
NMNAT1, NMUR1, NOB1, NOG, NOL4L, NOTUM, NOXA1, NPBWR1, NPC1, NPDC1, NPFF, NPPA-AS1, NPPC, NPR1, NPR3, NPTX1, NPY1R, NPY4R, NQO2, NR2F1, NR2F1-AS1, NR2F2, NR4A1, NR6A1, NRG1,
NRN1L, NRTN, NRXN2, NSFL1C, NSG1, NSG2, NT5C, NT5C1A, NTMT1, NTRK2, NTS, NUDT17, NUDT8, NUSAP1, NXN, NXPH3, NYAP1, ODAD1, OIP5, OLFML2B, OLFML3, OMA1, OPN5, OPTN, OR2A14,
OR2L13, OR4S1, ORAI1, OSBPL3, OTOP2, OXTR, P3H2, P4HTM, PACS1, PAFAH2, PAK6, PAR1, PARP14, PARP3, PATZ1, PAX2, PCDH1, PCDH12, PCDH15, PCDHA12, PCDHA13, PCDHA4, PCDHA8, PCDHAC1, PCDHB12,
PCDHB14, PCDHB16, PCDHB4, PCDHGA10, PCDHGA7, PCDHGB1, PCDHGB2, PCDHGB7, PCDHGC3, PCNA, PCNX1, PCP4, PCSK7, PDE11A, PDE5A, PDE9A, PDGFC, PDGFRA, PDGFRL, PDK2, PDRG1, PDS5A, PDS5B, PDZD9, PEAR1,
PENK, PES1, PEX10, PEX26, PEX5, PGCKA1, PHF19, PHF7, PHLDA1, PHLDA2, PHLDB1, PHLPP1, PIEZO1, PIGC, PIGV, PIGZ, PIK3CA, PIM1, PIM2, PINK1, PINX1, PIP5K1C, PITPNC1, PITPNM1, PKNOX2,
PLCB1, PLCD3, PLCG1, PLCL1, PLCL2, PLEKHA6, PLEKHG2, PLEKHJ1, PLK2, PLK3, PLPP3, PLPP6, PLRG1, PLXDC1, PLXNA2, PLXNA4, PLXNB3, PLXNC1, PMPCB, PNPLA4, PNPLA5, PNPLA7, POC1B, POC1B-GALNT4, POLM,
POLQ, POLR2J, POLR2J2, POLR2J4, POLR3B, POLR3H, POM121L2, POMK, POP5, POP7, POPDC1, POU2AF3, POU2F2, POU2F3, PPARD, PPFIBP2, PPIF, PPM1F, PPM1G, PPM1J, PPP1CB, PPP1R14A, PPP1R3B, PPP2CB, PPP2R5E,
PPP4R1, PPP6R2, PPY, PRAC2, PRDM16-DT, PRDM8, PREP, PRICKLE1, PRICKLE2, PRICKLE4, PRIM2, PRIMA1, PRKAB2, PRKCQ, PRLHR, PRLR, PRMT3, PRND, PROKR1, PRPF18, PRSS12, PRSS35, PRSS48, PRSS56, PSG10P,
PSG11, PSG3, PSG4, PSG5, PSMC3IP, PSMC4, PSMD3, PSMD6, PSMG2, PSORS1C2, PSTPIP2, PTBP3, PTDSS2, PTGR1, PTK6, PTP4A2, PTPN18, PTPRE, PTPRF, PTPRM, PTPRT, PTPRU, PUM2, PVRIG, PXN,
PXYLP1, QKI, QPCTL, QTRT1, R3HCC1, RAB13, RAB27A, RAB32, RAB5IF, RAB8A, RABAC1, RAC3, RAD51D, RAD51L3-RFFL, RAD52, RADIL, RAI1, RALGDS, RAMP1, RAP2C, RARS1, RASD1, RASGEF1C, RASGRP1, RASIP1,
RASSF8, RAVER2, RBIS, RBM15B, RBM46, RBM4B, RBMS3, RCOR1, RCOR2, REEP4, REEP5, RELT, REPS1, RERG, RET, REV1, REX1BD, RFFL, RFPL2, RFTN1, RGMA, RGMB, RGPD5, RGPD8, RGS10,
RGS20, RGS3, RGS4, RGS9, RHCG, RHOC, RHOF, RHOG, RHOQ, RILP, RIPK4, RNASEH2B, RND2, RND3, RNF112, RNF126, RNF144A, RNF150, RNF152, RNF214, RNF215, RNF224, RNF24, RNF43, ROBO2,
ROBO3, ROR1, ROR2, RP9, RP9P, RPGR, RPL28, RPL38, RPL39L, RPP25L, RPRM, RRAD, RRAGA, RRBP1, RRH, RRM2, RRP9, RRS1, RSKR, RTCB, RTN4R, RTN4RL1, RTP3, RUFY4, RUSC1-AS1,
RUSC2, RWDD3, RXFP3, RYR2, S100A14, SAA3P, SACK1D, SALL4, SAMD4A, SAMD4B, SAMD5, SART3, SAT1, SATB2, SATL1, SCAI, SCAP, SCARA5, SCARNA20, SCGB1C1, SCMH1, SCN2A, SCN3A, SCN5A, SCN8A,
SCNN1G, SCRN2, SDK1, SEC14L5, SEC31B, SECISBP2L, SELENOM, SELL, SEMA3C, SEMA3F, SEMA3G, SEMA5A, SEMA5B, SEMA6A, SEMA6B, SENP3, SENP3-EIF4A1, SEPT5-GP1BB, SERPINA7, SERPINE2, SERTAD2, SERTAD3, SETBP1, SEZ6L, SF3A2,
SF3A3, SFMBT2, SFR1, SFRP4, SFTPA1, SFTPA2, SGPL1, SH2D3A, SH3GL1, SH3GLB2, SH3KBP1, SH3RF3, SHROOM1, SIK1, SIK2, SLC12A9, SLC14A1, SLC14A2, SLC16A14, SLC16A2, SLC18B1, SLC25A1, SLC25A51, SLC26A2, SLC26A5,
SLC27A4, SLC29A3, SLC29A4, SLC2A13, SLC2A4, SLC2A8, SLC30A1, SLC30A5, SLC32A1, SLC33A2, SLC34A1, SLC35B1, SLC35E4, SLC36A1, SLC37A4, SLC39A14, SLC39A8, SLC4A8, SLC5A5, SLC60A2, SLC61A1, SLC6A9, SLC9A4, SLC9A7, SLC9C1,
SLCO3A1, SLFNL1, SLIT3, SMAGP, SMCO4, SMG7, SMG7-AS1, SMIM29, SMIM3, SMIM5, SMOC1, SMPD4, SMYD5, SNAI1, SNORA24, SNORA41, SNORD124, SNORD126, SNRPD2, SNRPE, SNTG1, SNX18, SOAT1, SOCS1, SOCS2,
SOCS3, SOD2, SORCS2, SORCS3, SORL1, SORT1, SOST, SOX11, SOX15, SOX7, SOX9, SP5, SPACDR, SPAG1, SPART-AS1, SPATA20, SPATA41, SPDL1, SPECC1, SPECC1L, SPEF1, SPEF2, SPEG, SPG11, SPG7,
SPHK1, SPICE1, SPIN1, SPOCK1, SPP1, SPR, SPRY1, SPRY2, SPSB4, SPTB, SPTBN4, SRCIN1, SRD5A3, SRGAP1, SRP9, SRRM3, SRRM4, SRXN1, SSBP2, SSH2, ST13P4, ST3GAL1, ST6GAL1, ST6GALNAC2, ST8SIA1,
STAG1, STAG2, STAM2, STARD10, STAT6, STEAP1, STEAP1B, STIM1, STK10, STK17A, STK3, STK32B, STK32C, STRA13, STUM, STX3, STX8, STXBP3, STYK1, SUDS3, SUFU, SULF2, SUSD2, SVIL, SYNM,
SYNPO2, SYS1, SYS1-DBNDD2, SYT17, SYT8, TACR1, TAF1C, TAFA2, TAFA3, TAS2R38, TBC1D14, TBC1D21, TBC1D4, TBC1D8, TBL1XR1, TBPL2, TBX1, TBX10, TCAF2, TCAM1P, TCEA2, TCEAL1, TCERG1L, TCF7L1, TCN2,
TCP11, TCTN3, TDRD7, TEDC1, TELO2, TENT5A, TERC, TEX19, TEX264, TEX55, TFE3, TFEB, TGFB1, TGFB3, TGM2, THBD, THBS1, THBS3, THEM6, THRA, THRB, TIMM44, TIPARP, TIPARP-AS1, TIPE2,
TLCD1, TLCD4-RWDD3, TLE1, TLR10, TLR3, TLR5, TM4SF18, TM7SF2, TM7SF3, TMC7, TMEM102, TMEM106C, TMEM114, TMEM121, TMEM127, TMEM158, TMEM161A, TMEM167B, TMEM170A, TMEM179B, TMEM184A, TMEM198, TMEM221, TMEM238, TMEM272,
TMEM31, TMEM51, TMEM51-AS1, TMEM65, TMEM82, TMEM92, TMEM95, TMPO, TMPRSS9, TMTC2, TNFAIP8L2-SCNM1, TNFRSF14, TNFRSF21, TNNI2, TNR, TNS1, TOMM20L, TOMM40L, TOMM6, TONSL, TOR2A, TOX, TP53, TP53BP2, TP53I11,
TP53I3, TPD52L1, TPD52L2, TPGS1, TPH2, TPM4, TPPP3, TPRG1L, TPTE2P6, TRABD2A, TRAM2, TRAPPC2L, TRAPPC3, TRAPPC5, TREX1, TRIB1, TRIB2, TRIL, TRIM13, TRIM14, TRIM45, TRIOBP, TRIP10, TRPC7, TSC22D3,
TSEN54, TSHR, TSPAN17, TTC19, TTC21B, TTC31, TTLL1, TUBA1B, TUBB2A, TUT1, TYRO3, U2AF2, UBE2G1, UBE2G2, UBE2L6, UBE2Q1, UBE2T, UBE3A, UBE3D, UBE4B, UBTF, UBXN1, UCHL3, UGT1A5, UHRF1,
UMODL1-AS1, UNKL, UPK2, UQCC2, UQCRC1, USB1, USH1G, USO1, USP2, UTP6, VAV2, VESTAR, VEZT, VGF, VIP, VMO1, VPS18, VPS36, VPS37D, VSIG10L, VSIR, VSTM2B, VSTM2L, VTA1, VTRNA1-2,
WARS1, WASF1, WDR18, WDR25, WDR38, WDR41, WDR73, WNK1, WNT1, WNT11, WNT2B, WNT7A, WNT9A, WRAP53, XKR6, XKR9, XTBD1, XXYLT1, XYLB, YAF2, YARS2, YBX2, YDJC, YPEL2, YTHDC2,
ZAR1L, ZBBX, ZBP1, ZCCHC18, ZDHHC1, ZDHHC22, ZDHHC8BP, ZFAND4, ZFP36L2, ZFTA, ZFYVE9, ZHX2, ZMIZ1, ZMYND10, ZNF114, ZNF185, ZNF20, ZNF219, ZNF25, ZNF250, ZNF251, ZNF3, ZNF319, ZNF341, ZNF354A,
ZNF383, ZNF385D, ZNF440, ZNF503, ZNF503-AS2, ZNF540, ZNF576, ZNF611, ZNF616, ZNF639, ZNF684, ZNF700, ZNF706, ZNF746, ZNF763, ZNF771, ZNF778, ZNF788P, ZNF821, ZNF843, ZNRF1, ZPBP, ZSCAN2, ZSCAN20, ZSWIM7
